Relations of Homo sapiens KRTAP5-5 in MSigDB transcription factor motif sets, through Pathway Commons

KRTAP5-5 has its expression controlled by FOXQ1.